Organism: Homo sapiens
Source: Harmonizome dataset WikiPathways Pathways 2024
Set type: pathway
Association: protein-pathway associations from curated pathways
Measurement: association by literature curation

Genes (13):
SUCLG1, DHTKD1, MPC1, FH, SUCLA2, SUCLG2, LDHC, DLST, PCK2, LDHB, GPT, LDHA, PDHX

Gene set: Krebs cycle disorders
Link: https://www.wikipathways.org/pathways/WP4236.html
